Organism: Saccharomyces cerevisiae S288C
Source: Saccharomyces Genome Database phenotype annotations

Genes whose perturbation gives this phenotype (2):
- SOD1 (superoxide dismutase SOD1): null, classical genetics, marked growth suppression in the null mutant compared to wt with 3 mM 4-hydroxy-TEMPO using spot ass PMID:41599424
- SOD2 (superoxide dismutase SOD2): null, classical genetics, marked growth suppression in the null mutant compared to wt with 5 mM 4-hydroxy-TEMPO using spot ass PMID:41599424

Phenotype: resistance to chemicals: decreased (4-hydroxy-TEMPO)
Parent terms: is a resistance to chemicals: decreased
